Disease: developmental and epileptic encephalopathy 11
Species: Xenopus tropicalis
Database: Alliance of Genome Resources disease annotations
Description: A developmental and epileptic encephalopathy characterized by infantile onset of refractory seizures, delayed neurologic development, and persistent neurologic abnormalities that has material basis in heterozygous mutation in the SCN2A gene on chromosome 2q24.
Identifier: DOID:0080421
Synonyms: DEE11; early infantile epileptic encephalopathy 11; EIEE11; SCN2A-RELATED GENERALIZED EPILEPSY WITH FEBRILE SEIZURES PLUS
Parent terms: is a early infantile epileptic encephalopathy; is a autosomal dominant disease; is a developmental and epileptic encephalopathy
Evidence codes: IEA electronic annotation

Associated genes (1):
- scn1a (sodium channel, voltage gated, type I alpha subunit): implicated via orthology, IEA based on SCN2A (Hsa)
